Organism: Homo sapiens
Source: Rat Genome Database disease ontology annotations
Evidence codes: EXP inferred from experiment; IAGP association of genotype and phenotype

Genes annotated directly (3):
- CTSK (cathepsin K): IAGP from ClinVar PMID:10074491
- SMAD4 (SMAD family member 4): IAGP PMID:15990641
- ZMPSTE24 (zinc metallopeptidase STE24): EXP from CTD PMID:12913070

Further genes annotated to more specific terms (8):
- TBX15 (T-box transcription factor 15)
- PDGFRB (platelet derived growth factor receptor beta)
- DDR2 (discoidin domain receptor tyrosine kinase 2)
- NOTCH2 (notch receptor 2)
- MMP9 (matrix metallopeptidase 9)
- CTSC (cathepsin C)
- LMNA (lamin A/C)
- PHGDH (phosphoglycerate dehydrogenase)

Disease: Acro-Osteolysis
A condition with congenital and acquired forms causing recurrent ulcers in the fingers and toes. The congenital form exhibits autosomal dominant inheritance; the acquired form is found in workers who handle VINYL CHLORIDE. When acro-osteolysis is accompanied by generalized OSTEOPOROSIS and skull deformations, it is called HAJDU-CHENEY SYNDROME.
Identifier: DOID:9001402
Synonyms: acroosteolysis; acro-osteolysis syndrome; acroosteolysis syndrome
Parent terms: is a bone development disease; is a Osteolysis
Child terms with annotated genes: mandibuloacral dysplasia type A lipodystrophy (2); Hajdu-Cheney syndrome (3); Warburg-Cinotti Syndrome (1); Acroosteolysis Dominant Type (1); Keratosis Palmoplantaris with Periodontopathia and Onychogryposis (1); Penttinen-Aula Syndrome (1)
